# incomplete caudal neuropore closure

Organism: Mus musculus
Source: Mouse Genome Informatics, Mammalian Phenotype annotations of single-gene genotypes

incomplete joining together of the neural folds of the caudal opening of the neural tube; failure of caudal neuropore closure results in spina bifida, the severity of which depends on how much of the spinal cord remains exposed

Genes whose perturbation gives this phenotype (13):
- Sp8 (trans-acting transcription factor 8): Sp8<tm1Smb>/Sp8<tm1Smb> PMID:14526104
- Msgn1 (mesogenin 1): Msgn1<tm1Wb>/Msgn1<tm1Wb> PMID:11124811
- Mgat1 (mannoside acetylglucosaminyltransferase 1): Mgat1<tm1Pst>/Mgat1<tm1Pst> PMID:8290590
- Tmem132a (transmembrane protein 132A): Tmem132a<tm1a(KOMP)Wtsi>/Tmem132a<tm1a(KOMP)Wtsi> PMID:39385148
- Grhl2 (grainyhead like transcription factor 2): Grhl2<tm1.1Jane>/Grhl2<tm1.1Jane> PMID:20654612; Grhl2<Gt(E115B04)Wrst>/Grhl2<Gt(E115B04)Wrst> PMID:20978075; Grhl2<Gt(RRU622)Byg>/Grhl2<Gt(RRU622)Byg> PMID:20978075
- T (brachyury, T-box transcription factor T): T<Wis>/T<+> PMID:8293872
- Plxnb2 (plexin B2): Plxnb2<tm1Matl>/Plxnb2<tm1Matl> PMID:17409257
- Axd (axial defects): Axd/Axd<+> PMID:1615430
- Tulp3 (TUB like protein 3): Tulp3<hhkr>/Tulp3<hhkr> PMID:19223390
- Aldh1a2 (aldehyde dehydrogenase family 1, subfamily A2): Aldh1a2<tm1Ipc>/Aldh1a2<tm1Ipc> PMID:10192400
- Arpc5 (actin related protein 2/3 complex, subunit 5): Arpc5<em1.1Mway>/Arpc5<em1.1Mway> PMID:37382373
- Csk (c-src tyrosine kinase): Csk<tm1Sia>/Csk<tm1Sia> PMID:8513497
- Rab23 (RAB23, member RAS oncogene family): Rab23<opb2>/Rab23<opb2> PMID:9636176

Identifier: MP:0012707
Synonyms: incomplete caudal neural tube closure; incomplete posterior neural tube closure; incomplete posterior neuropore closure; open caudal neuropore; open posterior neuropore
Parent terms: is a abnormal neural tube closure; is a abnormal caudal neuropore morphology
